Organism: Homo sapiens
Source: Enrichr library CCLE Proteomics 2020
Set type: proteins with high abundance in a cell line or tissue by mass spectrometry
Resource: https://portals.broadinstitute.org/ccle

Genes (826):
LCOR, ANXA13, DDRGK1, YEATS2, BOD1, SSR4, NUCB1, PDP2, ERP29, HYOU1, GOLM1, PAX9, KAT6A, MRPS28, SRCAP, USP25, HSD17B8, HAX1, MRPL38, PHYH, MECR, CENPV, TIMM17B, CBARP, NCSTN,
EPCAM, DEPDC1B, CA9, OCIAD1, CD93, NAPB, HNRNPH2, LRP11, CCAR2, REV1, IRF2BP1, ANKRD12, GBA1, THAP11, UQCRFS1, CHCHD1, CPSF7, PRR14, GTF3C6, CDIPT, CCDC126, RIDA, GPT2, SEZ6L2, WWOX,
SIAE, DPEP3, CELF3, CLOCK, TOMM7, RTBDN, CPLX2, RASIP1, HMG20A, HMGCL, NDUFAF1, GAA, MRPL1, AFF4, TRPM7, WDR87, ALPK1, RBM48, ELL3, MGRN1, PPP1R15A, TMED9, TIA1, CASZ1, SDHD,
UBN2, LRP5, MYDGF, SMIM1, EXOSC4, PTBP2, ARID1A, MRPL39, E2F8, SLIRP, MRPS35, MMUT, TUSC3, MRPS16, ENTPD5, VPS37C, STX16, TOX4, ETFRF1, DECR1, AKR7A3, CHCHD6, ZBTB7B, MRPS6, HLA-E,
STX2, GGT7, MCOLN1, SPEN, STIM2, ROBO1, NDUFS1, SALL4, TSPAN13, DMBT1, NCOA6, MPP1, DNAJB11, TMEM59, MAMLD1, XXYLT1, TMEM141, HOXD9, SYNJ2BP, TMEM106C, KXD1, UQCRB, ZNF48, DMTN, SPARCL1,
SLC43A2, ZNF836, TAF9, MAFG, CADM1, ZNF446, SCG2, DIPK1A, HS3ST1, CTBS, FAAH, GCLM, SLC25A22, COX19, MANSC1, STAC, COA7, KRTCAP3, NDUFS8, ZZZ3, RBFA, FURIN, OAT, SERPINA1, SSR1,
CRTAC1, CRABP1, ECHS1, ALKBH1, EEF1D, MAZ, LRRC8B, LDAF1, GPRIN1, SUOX, KAT6B, MTFR1, KIAA0319L, PET100, POLH, GATAD2B, PDHX, TIMM22, VPS37A, PPP4R4, BRD8, SMOC1, HMGN4, ESRP1, ZNF3,
FLRT3, CD99L2, TADA2A, POP7, RBBP6, EP400P1, ZNF146, RBAK, RAMAC, RBL1, MRPS23, POLR3H, MAIP1, PCSK1, MRPS22, GFAP, PRCC, ZNF646, ZNF629, SEMA4B, PGAM5, EXOSC8, INO80E, PCGF3, ANKRD11,
USP12, TUFM, BNIP3, ASXL2, MCEE, CNKSR3, SPPL2B, ZC3H18, TAFAZZIN, SATB2, USP42, BORCS7, ABCD3, SCML2, ETFB, TRIQK, MBIP, BICRA, ISG20L2, AZGP1, SLC30A6, NFKBIL1, OLFML3, CXXC1, DHX32,
TFIP11, KMT2D, MBD1, PCK2, ADD2, ZNF462, ARID2, RNF128, EGFL7, BCKDHA, TIMM44, KCNQ1, UQCRC1, CMC2, NCOR1, NCOA5, SDHAF3, YEATS4, SDF4, NDUFA8, PODXL2, CYC1, HMBOX1, ZNF768, NAPG,
OS9, GON4L, MYEF2, SCRIB, NTS, SLC38A7, ASAH1, GNS, MECP2, BORCS6, MRPS14, CDCA2, UVRAG, LAMTOR3, TEX2, MRPL42, ALG13, MNX1, VAPA, CBR4, APEH, JAG2, CTDSP1, CPLX1, NKX2-1,
BORCS5, PRKAB2, SIRT3, MARVELD2, P4HB, CKB, ICE1, CELF4, GOLPH3, MAFK, RBM15, RBM14, NRAS, ERLEC1, MRPS18B, TRIM46, TMED5, NDUFS3, PRDX3, FKRP, PLEKHB2, ZBTB40, BCAP31, MRPL19, ATG2A,
HOXB6, SNIP1, FTH1, BSN, ZNF503, NDUFAB1, TXNDC12, N4BP2L2, AGMAT, MIA3, PDIA3, SDHB, ABHD3, MRPS34, BIRC5, AIFM1, ALX1, TNFRSF11B, DNTTIP2, ULBP2, ARHGAP32, MUC13, RNF157, FOXA1, GGH,
SH3GL2, DIDO1, MTHFD2, ATF2, MRPL50, PPFIBP2, RBM6, AFG3L2, VSIG10, SCG3, ATP6V1B1, CHCHD4, EXOSC6, C18orf32, DTNA, ATP6V1G1, RAI1, F8, CENPM, AMACR, PDIA4, TCN2, GADD45GIP1, MICOS13, DEF8,
SCP2, HSPA13, DNAJB9, MRPL13, NIPSNAP2, MIA2, CIRBP, AK2, FKBP9, EMC10, SPIN4, LAPTM4B, EOLA2, ATP6V1E1, PCGF5, DAP3, B3GAT3, RUNX1T1, SEZ6, ZDBF2, SS18L1, PIMREG, SPR, SRCIN1, RET,
MYSM1, ACAA2, POLR3E, RAB30, SPCS3, PSRC1, NDUFA12, ESRP2, GNG10, PARS2, A1CF, CPE, WRN, NFU1, RSBN1L, TTC19, MAPK8IP3, TMED10, RNF13, CSGALNACT2, NDUFA2, VPS33B, NGRN, CKMT1A, ADAM22,
SST, MRPL12, CBFA2T2, HSD17B7, RAP1GAP2, RSBN1, QPCT, SUCLG1, ERBB3, ELAPOR1, INIP, LAMA1, SMARCE1, SDHA, ATP6V1B2, FAM13A, CHGB, MRPL49, GPX2, COQ5, PIP4K2C, FAM167A, MGA, SPRED2, GDAP1,
PPT1, RHOH, LMAN2, RBMXL3, PHF20L1, FNBP4, ULBP1, EBAG9, FUT3, ELOA, ERN1, NUDT12, LZTS3, SERPINC1, BPHL, UQCRH, ZNF24, PCSK2, BCAR3, NCALD, MRPL54, C9, NPTXR, ISOC2, PRELID3B,
RHOB, DOT1L, ACOT13, PHLDA3, ZBBX, SCOC, NIPBL, MICOS10, ZNF749, RBBP4, ZKSCAN4, CIC, TSLIG2, GABARAPL1, CTAGE1, ZFHX3, MYPOP, SLC25A11, POF1B, NDUFA7, MTF1, MED6, KIAA1614, SHH, SPRYD4,
PPP1R16A, SAFB2, ATXN1L, APC2, EPC2, NOL3, CTAGE15, NDUFV1, PHF14, SLC38A3, JADE1, NT5C3A, SMPDL3A, CEACAM5, RAPGEF2, IDS, LTBP4, IRF2BPL, PAGR1, TRIM33, ZNF362, EP400, RP9, IRS2, UQCRC2,
TMEM242, HPSE, RTN4RL2, HDGFL3, PAM, FGL1, ETV6, ABHD10, KIF3A, ISY1, SEL1L, FST, GPRC5C, PSPC1, ACOT2, LMAN1, PPIB, NAAA, ZNF691, PDIA6, VGF, GNB3, FKBP2, PELI2, KIAA1191,
ATP6V1F, COX5A, APOOL, SMPD3, FNBP1L, TSHZ1, NRSN2, LAMTOR2, PKNOX1, LFNG, FAM219A, SLC36A4, GORASP1, AGT, MRPS12, NUCB2, CDR2, EARS2, FBRS, B4GALT3, ENDOG, PRMT6, PPT2, FUS, ARSA,
YES1, ATRN, APOA2, TMOD2, IL2RG, TXNDC11, ZNF592, MRPL52, FOXP4, CBX4, STC2, DYNLL2, P4HTM, DLL3, DLST, IDH3A, ADAR, FOXA2, SMIM12, POLR3D, SLC25A15, MARVELD3, MRM3, TMEM45B, TCF20,
KIF22, MRPL27, BSDC1, BLZF1, CCSER2, NUP214, SPNS1, ACP2, FAM174A, ARG2, MGAT5, PRR12, NDUFV2, SERPINI1, ACO2, TGIF1, PIK3IP1, VDAC3, ZNF219, NSG2, PLD3, PAX1, CHCHD7, MSRA, AGR2,
ARHGAP39, INTS12, DBT, MRPL23, NEURL4, MRPL11, CRELD1, COX6B1, TAX1BP1, SELENOS, HINT3, COX7A2L, AGA, ALDH4A1, PRSS1, WFDC2, ATP6V0A2, M6PR, MLYCD, ATAD1, TLE3, RPP14, RBM45, TIMM21, PBXIP1,
SUCLA2, SDF2L1, ASH1L, HNRNPF, CEBPG, NEIL2, CPT1C, MGAT4A, MPHOSPH6, NOLC1, DGCR2, RPRD2, NIT1, RBM4, PHF21A, SNTB1, SNAP25, SRSF10, COMTD1, HNF1A, ZFP3, FAHD1, TERF2IP, GLMP, CALR,
HCFC1, TMEM185B, TSFM, RFX1, BICRAL, SCARB2, RAB11FIP1, TAF4, ETFA, FAM3A, PRDM2, LENG9, SEMA3F, SERPINA2, TOMM6, ATRAID, GNAO1, CHPT1, TIMCC, MRPL40, CRACR2B, NSUN3, TMED4, FAM234B, DPP4,
HINT2, IDH2, SCGN, SAPCD2, VEGFA, RREB1, SGO1, MTRFR, HSP90B1, HMGB3, DAG1, MANF, TASP1, SMAP1, MYT1, COQ9, EMC8, ZNF326, ZKSCAN1, MBD3, MRPL46, PROX1, SETD1A, C1D, DNASE2,
ZMYND8, COQ10B, ATP6V1G2, PPTC7, KANSL3, PLA2G7, EBF4, HIBCH, CLDN12, NAXE, PABPN1, OXSM, NDUFS6, POLR3GL, SLC26A6, VPS72, SERPIND1, RIF1, UQCRQ, MRPL32, NUDT21, KIAA0930, LAMTOR5, SKIL, UQCC2,
MIPOL1, THOC7, B3GNT2, ARHGAP11A, MTSS1, NABP2, STMN3, KIAA0753, SERPINB6, CDCA5, PPP1R10, MDGA1, AKAP6, TTR, PHC2, ADAM15, SELENOF, COX4I1, GALNS, MTFR1L, CLN3, ISCU, NCK2, BNIP3L, SETDB1,
NAV2, MRPL30, ADSS1, SARAF, DBF4, LYPD6B, TIMM10B, HOXB7, PPM1K, CDK2AP1, CHCHD2, STX1A, DMAP1, PHF2, NDUFA5, CPM, MRPS31, LEO1, XBP1, SEC11C, GPATCH4, GNB1, CNPY4, ARF5, CISD1,
MYOM2, COXFA4L2, HIRIP3, CACNA2D1, BICDL1, MRPS11, MED1, C12orf43, FECH, HNRNPUL2, MRPS18A, ZNHIT1, TNFRSF10D, GDF15, NHLRC3, INCENP, MRPL58, ZNF513, HOXB9, LRIF1, ARMC1, NDUFS5, ZC3H6, CD58, ST18,
IMPA1, MRPL41, SPTY2D1, IL13RA1, PTGES2, CIRSR, GOLGA2, MRPL14, FRS2, FNDC3A, ECH1, ETV5, CKMT2, LAMTOR1, COX17, TRIM27, PSAP, SF3B6, GSE1, PCSK1N, EPB41, EFNA5, PTGR3, VIL1, STARD5,
BCOR

Gene list: HCC1833 LUNG TenPx40
